negative regulation of serotonin uptake
Rattus norvegicus, Gene Ontology annotations

Any process that stops, prevents, or reduces the frequency, rate or extent of the directed movement of serotonin into a cell.

Identifier: GO:0051612
Synonyms: down regulation of serotonin uptake; down-regulation of serotonin uptake; downregulation of serotonin uptake; negative regulation of 5-HT uptake; negative regulation of 5-hydroxytryptamine uptake; negative regulation of 5HT uptake
Parent terms: is a negative regulation of neurotransmitter uptake; is a regulation of serotonin uptake
Regulates: negatively regulates serotonin uptake
Aspect: biological process
Evidence codes: IEA electronic annotation; IMP mutant phenotype; ISO sequence orthology; ISS sequence or structural similarity

Genes annotated directly (4):
- Gpm6b (glycoprotein m6b): involved in, ISS; ISO
- Nos1 (nitric oxide synthase 1): involved in, ISO
- Slc18a1 (solute carrier family 18 member A1): involved in, IMP PMID:16926160
- Snca (synuclein alpha): involved in, IEA; ISO
